MAPK8 human kinase ARCHS4 coexpression
Homo sapiens, Enrichr library ARCHS4 Kinases Coexp

Set type: genes whose expression correlates most with the named gene across public RNA-seq samples
Resource: http://amp.pharm.mssm.edu/archs4

Genes (299):
AASDHPPT, ABI2, AC007559.1, ACTL6B, ADD2, ADGRL3, AFF4, AKAP6, AKAP7, ANK2, ANK3, ANKRD46, ANKRD50, ANKS1B, AP3B2, APC, ARHGAP21, ARK2C, ASTN1, ASXL3, ATAD1, ATAT1, ATCAY, ATF2, ATXN10,
AUTS2, B4GALNT1, BASP1, BEX1, BEX4, BLCAP, BRAF, BRINP2, BRSK2, C14orf132, C18orf32, CACNA2D1, CAMTA1, CAND1, CARMIL3, CCDC184, CCDC88A, CCNI, CCSER1, CD200, CDK5R1, CELF3, CELF4, CEP170, CHL1,
CHRNA7, CHRNB2, CLASP2, CPEB3, CRACD, CRMP1, CSRNP3, CTNNA2, CUX2, CXADR, CXXC4, DBN1, DCC, DCLK1, DCLK2, DISP3, DNER, DPF1, DPYSL2, DPYSL3, DPYSL4, DPYSL5, DRAXIN, DTD1, EBF2,
EIF4G2, ELAVL2, ELAVL3, ELAVL4, ENC1, ENO2, EPHA5, EPS15, FAM117B, FAM13C, FAM217B, FAM241B, FAXC, FEZ1, FNBP1L, FSD1L, FUT9, FXYD6, FZD3, GABRA2, GABRA3, GABRB3, GAD1, GDAP1, GDAP1L1,
GET1, GNAI1, GNG2, GNG3, GPC2, GPM6A, GRIA1, GRIA2, GRIA4, GRIN2B, GRM7, GSTA4, HCN3, HDAC2, HECTD2, HECW1, HMGCR, HMGN1, HSDL1, HSF2, JAKMIP2, JPT1, KALRN, KATNAL1, KDM5B,
KIAA1549, KIDINS220, KIF1B, KIF21A, KIF3A, KIF3C, KIF5C, KIFAP3, KLC1, KLHL35, KLHL7, KLHL9, LCORL, LDAH, LRRC7, LRRTM2, LY6H, MACROH2A2, MAGED4, MAGED4B, MAGI1, MAGI2, MAP1B, MAP2, MAP6,
MAPK10, MAPT, MARCHF6, MARCKSL1, MATCAP1, MDFIC, MLLT11, MRFAP1L1, MSANTD3-TMEFF1, MTCL3, MTMR9, MTRNR2L12, MYEF2, MYT1, MYT1L, NALF1, NAP1L3, NBEA, NCAM1, NCAN, NDFIP1, NGRN, NMNAT2, NOL4, NOVA1,
NREP, NRXN3, NSD3, NSG2, PAFAH1B3, PAK3, PAK5, PBX3, PCBP4, PCDHB16, PCDHB2, PCM1, PFN2, PGAP1, PGM2L1, PHYHIPL, PIK3R3, PJA1, PKIA, PLXNA4, PNMA1, POU3F3, PPFIA2, PPP1R12BP1, PRR36,
PTPRD, PTPRO, PTPRS, PYGO1, RAB1A, RAB2A, RAB6A, RALGPS1, RBFOX2, RCN2, REEP1, REM2, RGMB, RIMKLB, ROBO1, RP11-17M15.2, RP11-1O7.1, RP11-382A20.3, RP3-403A15.5, RTN1, RUFY2, RUFY3, RUNDC3B, RUNX1T1, SBK1,
SCN2A, SCN3A, SCN3B, SENP7, SEPTIN3, SERINC1, SGIP1, SHTN1, SLC16A14, SLC17A6, SLC30A9, SLCO5A1, SLIT1, SLITRK1, SOX11, SOX4, SP9, SPAST, SPIN1, SRGAP3, SRRM3, SSBP2, ST8SIA2, STAU2, STMN1,
STMN2, STMN4, STOX2, STXBP1, SVOP, SYBU, SYT1, SYT11, TAGLN3, TCAF1, TCF4, TERF2IP, TIA1, TMEM132B, TMEM169, TMEM178B, TMEM35A, TMOD2, TRIM13, TRIM2, TRIM36, TTC3, TUBA1A, TUBB, TUBB2A,
TUBB2B, TUBB3, TUT4, UBQLN2, UCHL1, USP11, VEZT, VN1R108P, WASF1, WDR47, WSB1, XPR1, YWHAQ, ZBTB35, ZBTB8B, ZC2HC1A, ZNF285, ZNF292, ZNF300, ZNF532, ZNF536, ZNF605, ZNF821, ZNF91
